Organism: Homo sapiens
Source: DGIdb

Targets (4):
- HTR1F (5-hydroxytryptamine receptor 1F): agonist; GuideToPharmacology
- KCNH2 (potassium voltage-gated channel subfamily H member 2): DTC
- HTR1E (5-hydroxytryptamine receptor 1E): agonist; GuideToPharmacology
- EHMT2 (euchromatic histone lysine methyltransferase 2): DTC

Compound: BRL-54443
